# hexose biosynthetic process

Organism: Mus musculus
Source: Gene Ontology annotations
Aspect: biological process
Evidence codes: IBA biological aspect of ancestor; IEA electronic annotation; ISO sequence orthology; ISS sequence or structural similarity

The chemical reactions and pathways resulting in the formation of hexose, any monosaccharide with a chain of six carbon atoms in the molecule.

Genes annotated directly (1):
- Chst15 (carbohydrate sulfotransferase 15): involved in, ISS; IBA; IEA; ISO

Further genes annotated to more specific terms (54):
Slc25a13, Sds, Slc37a4, Sirt6, Gpd2, Gpi1, Ep300, Gpd1, Slc25a11, Gpt2, G6pc2, Per2, Ca5a, Akr1b1, Got1, Fbp2, Sord, Cry1, G6pc3, Rbp4, Kat2a, Pgam2, Pgk1, Pfkfb4, Ppargc1a,
Pcx, Aldoc, Pfkfb1, Gapdhrt, Slc25a10, Pck1, Aldob, Sirt1, Pgam1, Mdh2, Gnpda1, Gapdh, Slc39a14, Fbp1, Gapdhrt2, Atf4, G6pc1, Eno1, Foxo1, Atf3, Gm10768, Tpi1, Pfkfb2, Akt1, Pck2,
Eno2, Mdh1, Crtc2, Pgk2

Identifier: GO:0019319
Synonyms: hexose anabolism; hexose biosynthesis; hexose formation; hexose synthesis
Parent terms: is a hexose metabolic process; is a monosaccharide biosynthetic process
Child terms with annotated genes: gluconeogenesis (51); fructose biosynthetic process (3)
